# GO0016651 oxidoreductase activity acting on nadh or nadph

Organism: Mus musculus
Source: miEAA, miRWalk GO mature

microRNAs (3):
- mmu-miR-301b-3p
- mmu-miR-340-5p
- mmu-miR-541-5p
